Organism: Rattus norvegicus
Source: miEAA, GO Annotations indirect mature

microRNAs (3):
rno-miR-124-3p, rno-miR-290, rno-miR-29b-3p

microRNA set: leukocyte tethering or rolling (GO:0050901)
